Organism: Homo sapiens
Source: HGNC gene groups

Members (2):
- HNF4A
- HNF4G

Gene group: Hepatocyte nuclear factor 4 family (HNF4)
Identifier: HGNC group 2085
Parent terms: subgroup of Nuclear hormone receptors (NR)
